Organism: Danio rerio
Source: Alliance of Genome Resources disease annotations
Evidence codes: IEA electronic annotation

Associated genes (93):
- htr2cl2 (5-hydroxytryptamine (serotonin) receptor 2C, G protein-coupled-like 2): implicated via orthology, IEA based on HTR2C (Hsa)
- cdc42 (cell division cycle 42): marker via orthology, IEA based on CDC42 (Hsa)
- adipoqa (adiponectin, C1Q and collagen domain containing, a): marker via orthology, IEA based on ADIPOQ (Hsa)
- clocka (clock circadian regulator a): implicated via orthology, IEA based on Clock (Mmu)
- gad1b (glutamate decarboxylase 1b): implicated via orthology, IEA based on GAD1 (Hsa)
- tph2 (tryptophan hydroxylase 2 (tryptophan 5-monooxygenase)): marker via orthology, IEA based on TPH2 (Hsa)
- grnb (granulin b): marker via orthology, IEA based on GRN (Hsa)
- si:ch73-383l1.1 (si:ch73-383l1.1): marker via orthology, IEA based on Erbb4 (Rno)
- ttk (ttk protein kinase): implicated via orthology, IEA based on MPS1 (Sce)
- etv1 (ETS variant transcription factor 1): implicated via orthology, IEA based on Ets96B (Dme)
- sstr5 (somatostatin receptor 5): implicated via orthology, IEA based on SSTR5 (Hsa)
- adcy2a (adenylate cyclase 2a): implicated via orthology, IEA based on Adcy2 (Mmu)
- ntrk2a (neurotrophic tyrosine kinase, receptor, type 2a): marker via orthology, IEA based on NTRK2 (Hsa)
- bmal1b (basic helix-loop-helix ARNT like 1b): implicated via orthology, IEA based on BMAL1 (Hsa)
- ccl38.1 (chemokine (C-C motif) ligand 38, duplicate 1): implicated via orthology, IEA based on CCL2 (Hsa)
- ncam1b (neural cell adhesion molecule 1b): implicated via orthology, IEA based on NCAM1 (Hsa)
- erbb4a (erb-b2 receptor tyrosine kinase 4a): marker via orthology, IEA based on Erbb4 (Rno)
- brd1a (bromodomain containing 1a): implicated via orthology, IEA based on BRD1 (Hsa)
- adcy2b (adenylate cyclase 2b (brain)): implicated via orthology, IEA based on Adcy2 (Mmu)
- brd1b (bromodomain containing 1b): implicated via orthology, IEA based on BRD1 (Hsa)
- srsf3a (serine and arginine rich splicing factor 3a): marker via orthology, IEA based on SRSF3 (Hsa)
- hbl2 (hexose-binding lectin 2): implicated via orthology, IEA based on MBL2 (Hsa)
- gch2 (GTP cyclohydrolase 2): implicated via orthology, IEA based on GCH1 (Hsa)
- reln (reelin): marker via orthology, IEA based on RELN (Hsa)
- syne1a (spectrin repeat containing, nuclear envelope 1a): implicated via orthology, IEA based on SYNE1 (Hsa)
- disc1 (DISC1 scaffold protein): implicated via orthology, IEA based on DISC1 (Hsa)
- tnfrsf11b (tumor necrosis factor receptor superfamily, member 11b): marker via orthology, IEA based on TNFRSF11B (Hsa)
- per3 (period circadian clock 3): implicated via orthology, IEA based on PER3 (Hsa)
- htr2cl1 (5-hydroxytryptamine (serotonin) receptor 2C, G protein-coupled-like 1): implicated via orthology, IEA based on HTR2C (Hsa)
- cs (citrate synthase): marker via orthology, IEA based on Cs (Rno)
- s100b (S100 calcium binding protein, beta (neural)): marker via orthology, IEA based on S100b (Rno)
- ngfa (nerve growth factor a (beta polypeptide)): implicated via orthology, IEA based on NGF (Hsa)
- akt1 (AKT serine/threonine kinase 1): implicated via orthology, IEA based on AKT1 (Hsa)
- ccl38.6 (chemokine (C-C motif) ligand 38, duplicate 6): implicated via orthology, IEA based on CCL2 (Hsa)
- si:busm1-194e12.8 (si:busm1-194e12.8): marker via orthology, IEA based on HLA-DRA (Hsa)
- erbb4b (erb-b2 receptor tyrosine kinase 4b): marker via orthology, IEA based on Erbb4 (Rno)
- slc6a4b (solute carrier family 6 member 4b): implicated via orthology, IEA based on SLC6A4 (Hsa)
- ank3b (ankyrin 3b): implicated via orthology, IEA based on ANK3 (Hsa)
- ntrk2b (neurotrophic tyrosine kinase, receptor, type 2b): marker via orthology, IEA based on NTRK2 (Hsa)
- bmal1a (basic helix-loop-helix ARNT like 1a): implicated via orthology, IEA based on BMAL1 (Hsa)
- nrg1 (neuregulin 1): implicated via orthology, IEA based on NRG1 (Hsa)
- etv5a (ETS variant transcription factor 5a): implicated via orthology, IEA based on Ets96B (Dme)
- zgc:123107 (zgc:123107): marker via orthology, IEA based on HLA-DRA (Hsa)
- ndufs7 (NADH:ubiquinone oxidoreductase core subunit S7): marker via orthology, IEA based on NDUFS7 (Hsa)
- syne1b (spectrin repeat containing, nuclear envelope 1b): implicated via orthology, IEA based on SYNE1 (Hsa)
- ncam1a (neural cell adhesion molecule 1a): implicated via orthology, IEA based on NCAM1 (Hsa)
- rap1gapb (RAP1 GTPase activating protein b): marker via orthology, IEA based on RAP1GAP (Hsa)
- alg9 (ALG9 alpha-1,2-mannosyltransferase): implicated via orthology, IEA based on ALG9 (Sce)
- l1cama (L1 cell adhesion molecule, paralog a): marker via orthology, IEA based on L1CAM (Hsa)
- atp1a3b (ATPase Na+/K+ transporting subunit alpha 3b): implicated via orthology, IEA based on ATP1A3 (Hsa), Atp1a3 (Mmu)
- srsf3b (serine and arginine rich splicing factor 3b): marker via orthology, IEA based on SRSF3 (Hsa)
- chrm2a (cholinergic receptor, muscarinic 2a): implicated via orthology, IEA based on CHRM2 (Hsa)
- chrnb3b (cholinergic receptor nicotinic beta 3 subunit b): implicated via orthology, IEA based on CHRNB3 (Hsa)
- etv4 (ETS variant transcription factor 4): implicated via orthology, IEA based on Ets96B (Dme)
- gsk3ba (glycogen synthase kinase 3 beta, genome duplicate a): implicated via orthology, IEA based on GSK3B (Hsa)
- xbp1 (X-box binding protein 1): implicated via orthology, IEA based on XBP1 (Hsa)
- mbl2 (mannose binding lectin 2): implicated via orthology, IEA based on MBL2 (Hsa)
- gsk3bb (glycogen synthase kinase 3 beta, genome duplicate b): implicated via orthology, IEA based on GSK3B (Hsa)
- gad1a (glutamate decarboxylase 1a): implicated via orthology, IEA based on GAD1 (Hsa)
- hbl1 (hexose-binding lectin 1): implicated via orthology, IEA based on MBL2 (Hsa)
- slc6a4a (solute carrier family 6 member 4a): implicated via orthology, IEA based on SLC6A4 (Hsa)
- grin2aa (glutamate ionotropic receptor NMDA type subunit 2A a): implicated via orthology, IEA based on GRIN2A (Hsa)
- ddc (dopa decarboxylase): implicated via orthology, IEA based on DDC (Hsa)
- ngfb (nerve growth factor b (beta polypeptide)): implicated via orthology, IEA based on NGF (Hsa)
- camk2a (calcium/calmodulin dependent protein kinase II alpha): implicated via orthology, IEA based on Camk2a (Mmu)
- ptgs2b (prostaglandin-endoperoxide synthase 2b): marker via orthology, IEA based on PTGS2 (Hsa)
- gabra5 (gamma-aminobutyric acid type A receptor subunit alpha5): implicated via orthology, IEA based on GABRA5 (Hsa)
- grin2ba (glutamate ionotropic receptor NMDA type subunit 2B a): implicated via orthology, IEA based on GRIN2B (Hsa)
- rap1gapa (RAP1 GTPase activating protein a): marker via orthology, IEA based on RAP1GAP (Hsa)
- ptgs1 (prostaglandin-endoperoxide synthase 1): marker via orthology, IEA based on PTGS1 (Hsa)
- grin2bb (glutamate ionotropic receptor NMDA type subunit 2B b): implicated via orthology, IEA based on GRIN2B (Hsa)
- comtb (catechol-O-methyltransferase b): implicated via orthology, IEA based on COMT (Hsa)
- grin2ab (glutamate ionotropic receptor NMDA type subunit 2A b): implicated via orthology, IEA based on GRIN2A (Hsa)
- clockb (clock circadian regulator b): implicated via orthology, IEA based on Clock (Mmu)
- grna (granulin a): marker via orthology, IEA based on GRN (Hsa)
- chrm2b (cholinergic receptor, muscarinic 2b): implicated via orthology, IEA based on CHRM2 (Hsa)
- l1camb (L1 cell adhesion molecule, paralog b): marker via orthology, IEA based on L1CAM (Hsa)
- kat6b (lysine acetyltransferase 6B): implicated via orthology, IEA based on KAT6B (Hsa)
- impa2 (inositol monophosphatase 2): implicated via orthology, IEA based on IMPA2 (Hsa)
- ank3a (ankyrin 3a): implicated via orthology, IEA based on ANK3 (Hsa)
- adipoqb (adiponectin, C1Q and collagen domain containing, b): marker via orthology, IEA based on ADIPOQ (Hsa)
- chrnb3a (cholinergic receptor nicotinic beta 3 subunit a): implicated via orthology, IEA based on CHRNB3 (Hsa)
- vwf (von Willebrand factor): marker via orthology, IEA based on VWF (Hsa)
- mhc2dga (major histocompatibility complex class II DGA gene): marker via orthology, IEA based on HLA-DRA (Hsa)
- ptgs2a (prostaglandin-endoperoxide synthase 2a): marker via orthology, IEA based on PTGS2 (Hsa)
- mt-nd1 (NADH dehydrogenase 1, mitochondrial): implicated via orthology, IEA based on MT-ND1 (Hsa)
- hbl4 (hexose-binding lectin 4): implicated via orthology, IEA based on MBL2 (Hsa)
- polg (polymerase (DNA directed), gamma): implicated via orthology, IEA based on Polg (Mmu)
- ppp1r1b (protein phosphatase 1, regulatory (inhibitor) subunit 1B): implicated via orthology, IEA based on PPP1R1B (Hsa)
- atp1a3a (ATPase Na+/K+ transporting subunit alpha 3a): implicated via orthology, IEA based on ATP1A3 (Hsa), Atp1a3 (Mmu)
- gabra3 (gamma-aminobutyric acid type A receptor subunit alpha3): implicated via orthology, IEA based on GABRA3 (Hsa)
- comta (catechol-O-methyltransferase a): implicated via orthology, IEA based on COMT (Hsa)
- gch1 (GTP cyclohydrolase 1): implicated via orthology, IEA based on GCH1 (Hsa)

Disease: bipolar disorder
A mood disorder that involves alternating periods of mania and depression.
Identifier: DOID:3312
Synonyms: bipolar affective disorder; bipolar affective psychoses; bipolar affective psychosis; bipolar and related disorders; bipolar depression; bipolar disorder manic phase
Parent terms: is a mood disorder
